Organism: Homo sapiens
Source: ChEA3 tissue library, colon
Content: genes co-expressed with the factor in samples of this tissue

Co-expressed genes (300):
APCDD1L, XG, ADAMTS12, ALPK2, SPANXA1, SPANXA2, PSG5, FAM133A, GPR176, OXTR, AC093850.1, COL1A2, GLI2, SPARC, PLPP4, DEGS1, RP11-813N20.2, CTHRC1, LOXL2, CHN1, UGT2B26P, SNAI2, SPOCD1, CD248, ADAMTS2,
ALDH1L2, GPX8, BACE1, EVA1A, HS3ST3A1, LTBP2, OR7H2P, LAMC1, PAPPA, RP13-644M16.1, EPHA5, EBF2, FSTL1, LHFPL6, XAGE1A, CALU, IKBIP, COL1A1, VEGFC, ADAM12, KRT34, HMGB4, RCN1, COL12A1, PRRX1,
F2R, HEG1, KRTAP4-8, FAP, PDE1C, WNT5A, COL5A1, B3GNT9, PDLIM4, MRAS, LRRC15, RP11-468N14.6, CALHM5, HAS2, IGFBP7, RECK, NAV1, LOXL3, MMP2, TMEM158, CCDC54, CDH4, KIRREL1, TPM4, FAM180A,
RP11-1K3.1, ASAP1, SYDE1, CTD-2311A18.1, PALM2AKAP2, COL7A1, LGALS1, COPZ2, RP11-58H15.3, ADAM24P, FBN1, SCUBE3, AADACL4, TSPY11P, CDY22P, PPME1, LCE3D, XAGE1B, COL5A2, ANXA5, STK32B, MGAT2P1, LCE2A, CYP2A13, NAT16,
RP11-502M1.1, DSEL, RP11-81B10.2, OFD1P5Y, CMKLR2, AIDA, DLC1, OR2J1, OFD1P11Y, CDH2, KYNUP3, ZNF886P, RAB9AP2, LIMK1, POPDC3, BIRC8, YBX1P9, OR4G3P, PEA15, OR9G2P, KRT18P49, POGLUT3, ANTXR1, XKRYP6, CTD-2535P7.1,
SLC14A1, C10orf90, RP11-332G1.1, PDCD1LG2, RP11-758I14.2, OSBPL9P4, RAB9AP4, PUDPP3, ACVR1, ELOCP30, GLT8D2, GALP, CDY17P, MCFD2, RP11-216N14.10, RP11-90P16.1, CDY2B, PCOLCE2, OR10Q1, RP11-2G1.2, CICP13, PPIAP17, ZCCHC13, CDY2A, RP11-349A22.2,
CDY1, RP11-294C11.7, CTD-2535P7.2, AGGF1P8, OR9R1P, MTND2P19, AC007322.1, RP11-554D14.5, INSYN2B, RUNX1, OR56A7P, PTPN14, CDX4, RP11-345P4.11, RP11-606P2.1, SSMEM1, FAM197Y7, RP11-692E14.1, GOLGA6L11P, RP11-242C24.3, RP11-348A7.1, LRRC38, RP5-1068H6.1, OR1N1, KCNK2,
TMPOP1, RBMS1, CICP1, MSGN1, RP11-499P1.1, RP11-66C24.1, RP11-513D4.1, FBXO39, AC108463.2, YR211F11.2, VGLL3, SIX1, RPL12P36, OR4B1, ITGBL1, PRAMEF27, CDH11, SH3RF3, TRIM60P13, ZSWIM5P2, FRMD6, SRGNP1, RP11-569D9.5, DMRT3, INHBA,
RNASEH1P2, PGAM4P1, RP11-459D20.1, RP11-448N11.1, AC127383.1, GAPDHP17, RP11-790J24.2, PTX3, RP11-466G12.2, MAGEB4, PLS3, CTXN3, KRTAP1-5, MSRB1P1, KIFC3, XXYAC-YM21GA2.1, CDC27P1, HTR3D, EHD3, FOXL1, TIMP2, HNRNPA1P63, KRTAP1-4, OFD1P4Y, NTF6G,
COL6A3, AK5, RP11-54J7.2, OFD1P13Y, RARRES2P5, CDY7P, RP11-775E10.1, HTR1F, EFEMP2, SLC39A13, MOGAT1, CTD-2183H9.7, IGLVIV-59, IQCF2, ITGB5, TGM2, RP11-211A18.2, AF238380.8, OR10J4, C8orf48, OR5BB1P, RP11-108M12.2, CLMP, XXBAC-B33L19.15, SYF2P1,
AC002523.1, OR5M2P, TPBG, OR52S1P, COL13A1, TRAM2, RP11-666A1.7, RP11-266L9.3, OR5W2, PCDH18, LRP12, ADIG, RPSAP71, RP11-115D7.3, MTND4P1, UCN2, MMP14, OR4G11P, KISS1, GNAI2P2, ADAMTS5, C1orf198, RP11-216P16.7, DGKI, IL3,
TWSG1, OR4D5, STC2, P3H1, HYCC1, MTCO2P4, RP11-504E21.1, RP11-154P18.2, INMT, BMERB1, MRC2, ARL5AP1, STX2, TXNDC2, CKAP4, VCAN, RP11-234B24.5, RAP1BP1, SFTA3, TTC39DP, MTCO3P11, FGF2, RP11-81B23.1, AFAP1L2, RP11-213G2.5

Transcription factor: RFX8 (regulatory factor X8)
